Organism: Escherichia coli K-12
Source: Gene Ontology annotations
Aspect: molecular function
Evidence codes: IDA direct assay

Genes annotated directly (1):
- ucpA (oxidoreductase UcpA): enables, IDA PMID:27931827

GO term: diacetyl reductase ((S)-acetoin forming) (NAD+) activity
Catalysis of the reaction: (S)-acetoin + NAD+ = diacetyl + H+ + NADH. This reaction is catalyzed in the reverse direction.
Identifier: GO:0052588
Parent terms: is a acetoin dehydrogenase (NAD+) activity
